# mmu-miR-467e-5p

Organism: Mus musculus
Source: Enrichr library miRTarBase 2017
Set type: experimentally supported targets of a microRNA
Resource: http://mirtarbase.mbc.nctu.edu.tw/

Genes (9):
- Edaradd (EDAR associated via death domain)
- Ppara (peroxisome proliferator activated receptor alpha)
- Tjp3 (tight junction protein 3)
- Zc3h11a (zinc finger CCCH type containing 11A)
- Sh3rf2 (SH3 domain containing ring finger 2)
- Runx1t1 (RUNX1 translocation partner 1)
- Ing3 (inhibitor of growth family, member 3)
- Ceacam1 (CEA cell adhesion molecule 1)
- Nkap (NFKB activating protein)
